# maintenance of presynaptic active zone structure

Organism: Drosophila melanogaster
Source: Gene Ontology annotations
Aspect: biological process
Evidence codes: IBA biological aspect of ancestor; IDA direct assay; IEA electronic annotation; IMP mutant phenotype

A process which maintains the organization and the arrangement of proteins at the active zone to ensure the fusion and docking of vesicles and the release of neurotransmitters.

Genes annotated directly (14):
- Ten-m (Tenascin major): involved in, IMP PMID:22426000; IEA
- Ten-a (Tenascin accessory): involved in, IMP PMID:22426000; IEA
- Fife (fife): involved in, IEA
- Nlg2 (Neuroligin 2): involved in, IMP PMID:22426000
- alpha-Spec (alpha Spectrin): involved in, IDA PMID:17088429; IEA
- Rab3 (Rab3): involved in, IMP PMID:20005823
- beta-Spec (beta Spectrin): involved in, IDA PMID:17088429; IEA
- Rim (Rab3 interacting molecule): involved in, IEA
- Dyb (Dystrobrevin): involved in, IMP PMID:30904609
- Synj (Synaptojanin): involved in, IMP PMID:16546084
- Dys (Dystrophin): involved in, IMP PMID:30904609; IEA
- RhoGAP100F (Rho GTPase activating protein at 100F): involved in, IMP PMID:20176924
- CG42795 (uncharacterized protein): involved in, IEA
- brp (bruchpilot): involved in, IMP PMID:16543132; IMP PMID:16614170; IMP PMID:19596851; IBA

Identifier: GO:0048790
Synonyms: maintenance of pre-synaptic active zone structure
Parent terms: is a maintenance of synapse structure; is a presynaptic active zone organization
